# renal system process involved in regulation of systemic arterial blood pressure

Organism: Rattus norvegicus
Source: Gene Ontology annotations
Aspect: biological process
Evidence codes: IEA electronic annotation; ISO sequence orthology

Renal process that modulates the force with which blood travels through the circulatory system. The process is controlled by a balance of processes that increase pressure and decrease pressure.

Genes annotated directly (3):
- Agtr1a (angiotensin II receptor, type 1a): involved in, IEA
- Agtr1b (angiotensin II receptor, type 1b): involved in, IEA
- Gja5 (gap junction protein, alpha 5): acts upstream of or within, ISO

Further genes annotated to more specific terms (8):
- Pcsk5 (proprotein convertase subtilisin/kexin type 5)
- Agtr2 (angiotensin II receptor, type 2)
- Piezo2 (piezo-type mechanosensitive ion channel component 2)
- Comt (catechol-O-methyltransferase)
- Ren (renin)
- Sucnr1 (succinate receptor 1)
- Ednrb (endothelin receptor type B)
- Agt (angiotensinogen)

Identifier: GO:0003071
Synonyms: renal control of blood pressure; renal regulation of systemic arterial blood pressure
Parent terms: is a renal system process; part of regulation of systemic arterial blood pressure
Child terms with annotated genes: renal response to blood flow involved in circulatory renin-angiotensin regulation of systemic arterial blood pressure (8); renin-angiotensin regulation of aldosterone production (4)
